# anterior dorsal histoblast nest abdominal 7

Organism: Drosophila melanogaster
Source: Alliance of Genome Resources curated wild-type expression

Bilaterally-paired histoblast nest found in the epidermis of abdominal segment 7. This nest is found in an anterior dorsal position and contains approximately 15 cells.

Genes expressed here (1):
- esg (escargot): (pupal stage, in situ reporter) PMID:22912593

Identifier: FBbt:00001806
Parent terms: is a anterior dorsal histoblast nest abdominal; part of larval abdominal segment 7
